microRNA set: TMEM185A
Species: Homo sapiens
Database: miEAA, NPInter mature

microRNAs (7):
hsa-miR-221-3p hsa-miR-505-3p hsa-miR-548p hsa-miR-185-3p hsa-miR-222-3p hsa-miR-603 hsa-miR-4306
